Organism: Candidozyma auris
Source: Gene Ontology annotations
Aspect: biological process
Evidence codes: IEA electronic annotation

Genes annotated directly (1):
- B9J08_005567: acts upstream of or within, IEA

GO term: negative regulation of protein import into nucleus
Any process that stops, prevents, or reduces the frequency, rate or extent of the movement of proteins from the cytoplasm into the nucleus.
Identifier: GO:0042308
Synonyms: down regulation of protein import into nucleus; down-regulation of protein import into nucleus; downregulation of protein import into nucleus; negative regulation of protein import into cell nucleus; negative regulation of protein transport from cytoplasm to nucleus; negative regulation of protein-nucleus import
Parent terms: is a regulation of protein import into nucleus; is a negative regulation of nucleocytoplasmic transport; is a negative regulation of intracellular protein transport; is a negative regulation of protein localization to nucleus
Regulates: negatively regulates protein import into nucleus
